# aspartic-type endopeptidase activity

Organism: Pseudomonas aeruginosa PAO1
Source: Gene Ontology annotations
Aspect: molecular function
Evidence codes: EXP inferred from experiment; IBA biological aspect of ancestor; IDA direct assay; IEA electronic annotation; ISS sequence or structural similarity

Catalysis of the hydrolysis of internal, alpha-peptide bonds in a polypeptide chain by a mechanism in which a water molecule bound by the side chains of aspartic residues at the active center acts as a nucleophile.

Genes annotated directly (4):
- fppA (Flp prepilin peptidase FppA): enables, IEA
- lspA (lipoprotein signal peptidase): enables, EXP PMID:26912896; EXP PMID:31919415; IEA; ISS PMID:17098907
- PA4048 (hypothetical protein): enables, IEA
- pilD (type 4 prepilin peptidase PilD): enables, IDA PMID:23255525; EXP PMID:8096341; IEA; IBA

Identifier: GO:0004190
Synonyms: aspartic endopeptidase activity
Parent terms: is a endopeptidase activity; is a aspartic-type peptidase activity
